GO term: DNA geometric change
Species: Bos taurus
Database: Gene Ontology annotations
Description: The process in which a transformation is induced in the geometry of a DNA double helix, resulting in a change in twist, writhe, or both, but with no change in linking number. Includes the unwinding of double-stranded DNA by helicases.
Identifier: GO:0032392
Parent terms: is a DNA conformation change
Aspect: biological process
Evidence codes: IEA electronic annotation; ISS sequence or structural similarity

Genes annotated directly (5):
- BLM (BLM RecQ like helicase): involved in, IEA
- HMGB1 (high mobility group box 1): involved in, ISS
- HMGB2 (high mobility group box 2): involved in, ISS
- HMGB3 (high mobility group box 3): involved in, ISS
- WRN (WRN RecQ like helicase): involved in, IEA
